Organism: Homo sapiens
Source: ChEA3 tissue library, all tissues
Content: genes co-expressed with the factor in samples of this tissue

Co-expressed genes (300):
RP1-253B10.1 BTG4 ZNF840P WEE2 REC114 RP3-454G6.2 OOSP2 TRIM77 OOEP EBLN1 KPNA7 GDF9 TUBB8P7 NLRP9 C11orf40 BCL2L10 DPPA3 PTTG1 OOSP1 ACTL8 ACCSL H1-1 TUBB8 NLRP11 CFAP58
NLRP4 HSF2BP UNC13C TUBB7P BOD1 DLGAP5 DPPA5 PAIP1 FAM220A SOHLH2 ARMC2 TUBB8P4 GTF2A1L NLRP13 TECTA ZAR1 TPRXL SH2D4A ADAD1 TUBBP5 ARB2BP CNBD1 DNMT1 GEMIN5 HNRNPA1P8
CCNB3 MKRN6P FIGLA H1-8 PROSER1 TUBB8B ZC2HC1B EZHIP ZAR1L CDK7 TUBB8P9 PABPN1L OR8G5 ESCO2 DEPDC7 NCAPD2P1 SLC6A5 OTX2 DCDC2 AC226119.4 IQUB B3GNT2 UBE2Q2 DPPA3P2 CH507-42P11.2
RBM46 SUPT20HL2 SAXO1 EIF4E1B DMRTB1 ABCC6P1 CFAP96 SPDL1 ZP4 GABRR3 ASS1P11 UHRF1 PCP4L1 TUBB8P10 NLRP5 NANOS1 RNF34 NAA11 HPF1 RP3-468K18.7 TUBB8P6 SPDYC CUL5 RIIAD1 PCNA
CCDC27 AC010091.1 PDE6C DDX10 MICAL2 SASS6 ALG1L15P TDRD1 FAM228A IPO8 FBXW12 AURKC ZP2 SKP2 RP11-529J17.3 ZSWIM3 TENT4A FAM13A MSRA GTSF1 CHEK1 HENMT1 PARL IWS1 PADI6
PDE8B PKD1L3 TCL1A SLC38A8 ZNF155 USP2 RGS2 CCDC15 PDCL3 DNAI7 TUBB8P8 SYCP2 GNAT2 ST13P12 NOC3L UCMA HERC6 PHEX KHDC3L RBMX2 UBE2U PRELID2 AURKA DCDC2C STAG3
PIWIL3 TOPAZ1 SVOPL RP11-723O4.6 BMP15 BMP6 GPR39 NPM2 NSMCE4A ASF1A GNA14 HYLS1 SIN3A TLE6 CCDC25 PRDM10 NLRP8 CLK3P2 ESRP1 ZP1 MAD2L1 PLEK2 MAEL TUBB8P11 CCZ1
BPGM MIXL1 RP11-341D18.2 C6orf52 DSCR8 RNF38 TGM7 TUBAL3 KCNK9 TNFSF12-TNFSF13 PNLDC1 TRIM60 PAXIP1 ZP3 C5orf34 GPHA2 EIF3KP2 ZNF501 SSMEM1 ZFAND2A LDHAL6A GINS2 LIMA1 PCDH11X BRCA2
TBPL1 TPRG1 CARMIL1 SYCP2L MYO1H POLB RP11-366M4.11 HDGFL1 KDM1B HHLA2 TAX1BP1 AC003989.4 CENPS-CORT COX4I2 SKOR1 AKTIP CNNM2 GGACT YPEL5 SLC5A11 UNC93A TMEM252 CCZ1B CKS1B SUGCT
ZNF788P CCDC77 TIAM1 GYG1 SOX30 PAK1IP1 ABCB4 GAB1 CNOT11 NLRP2 SUMO2P6 TTK CDCA2 RP11-119D9.4 RPL23AP87 RP11-54D18.2 CCDC6 CCNB1 COPS8 MEI4 SLC27A6 PATL2 CIRSR SPMIP5 AMD1
TRIM6 ZFPM2 KIF4A DDX4 RIOK1 SF3A3 RPL7AP64 ING3 EIF4ENIF1 ERCC6L KIF20B BRDT TAFA4 JARID2 PSMA2 GNPDA2 HAP1 KATNAL1 CENPU ZNF281 MIS18A PRPF40A SEC22A FBXO5 BUB1B
CLOCK SLC3A1 AUNIP CCDC59 RPL26L1 RP11-748H22.1 EFCAB10 RPL19P11 MTFR2 RP1-153P14.3 HJURP TEX15 SLC35G1 OR8G3 PWP1 FBXO43 ZNF799 GPR37 RP11-638I8.1 CCDC178 ASTL DCP2 AC073900.4 ALOXE3 IER3IP1

Transcription factor: ZNF215 (zinc finger protein 215)
